negative regulation of endocardial cushion to mesenchymal transition
Homo sapiens, Gene Ontology annotations

Any process that stops, prevents or reduces the frequency, rate or extent of endocardial cushion to mesenchymal transition.

Identifier: GO:0140050
Parent terms: is a negative regulation of cardiac epithelial to mesenchymal transition; is a regulation of endocardial cushion to mesenchymal transition
Regulates: negatively regulates endocardial cushion to mesenchymal transition
Aspect: biological process
Evidence codes: ISS sequence or structural similarity

Complexes and other annotated entities (1):
- microRNA miR-23: involved in, ISS (part of cellular response to transforming growth factor beta stimulus)
